Cyclin A2 (CCNA2)
Therapeutic Target Database, literature-reported target

Gene: CCNA2
Synonyms: Cyclin-A2; Cyclin-A; Cyclin A; CCNA
Function: Functions through the formation of specific serine/threonine protein kinase holoenzyme complexes with the cyclin-dependent protein kinases CDK1 or CDK2. The cyclin subunit confers the substrate specificity of these complexes and differentially interacts with and activates CDK1 and CDK2 throughout the cell cycle. Cyclin which controls both the G1/S and the G2/M transition phases of the cell cycle.

Drugs by highest clinical status
Terminated: PD-0183812 (inhibitor)
Investigative: 6-(Cyclohex-3-enylmethoxy)-9H-purin-2-ylamine (inhibitor); 6-Cyclohexylmethoxy-pyrimidine-2,4,5-triamine (inhibitor); 6-(3-Methyl-benzyloxy)-9H-purin-2-ylamine (inhibitor); GW-8510 (inhibitor); 4-(phenyldiazenyl)-1H-pyrazole-3,5-diamine (inhibitor); RESCOVITINE (inhibitor); 6-(3-Amino-benzyloxy)-9H-purin-2-ylamine (inhibitor); MERIOLIN 7 (inhibitor); 6-O-Cyclohexylmethyl Guanine (inhibitor); NU-6027 (inhibitor); MERIOLIN 8 (inhibitor); 2,5-dichloro-N-p-tolylthiophene-3-sulfonamide (inhibitor); Purvalanol A (inhibitor); MERIOLIN 1 (inhibitor); MERIOLIN 4 (inhibitor); MERIOLIN 6 (inhibitor); MERIOLIN 5 (inhibitor); MERIOLIN 3 (inhibitor); MERIOLIN 2 (inhibitor); 3-((3,5-diamino-1H-pyrazol-4-yl)diazenyl)phenol (inhibitor); aloisine A (inhibitor); 4-[(3,5-diamino-1H-pyrazol-4-yl)diazenyl]phenol (inhibitor)
